Organism: Rattus norvegicus
Source: Reactome, Enrichment Map gene sets
Note: members projected from human orthologs

Genes (9):
Cga Fshb Inha Inhba Inhbb Inhbc Inhbe Lhb Tshb

Pathway: Glycoprotein hormones
Identifier: R-RNO-209822.1
